Organism: Homo sapiens
Source: miEAA, NPInter mature

microRNAs (4):
hsa-miR-6835-3p, hsa-miR-409-5p, hsa-miR-543, hsa-miR-340-5p

microRNA set: NONHSAG006134
